ABarappaaap
Caenorhabditis elegans, WormBase anatomy annotations

embryonic cell

Identifier: WBbt:0006178
Parent terms: is a apoptotic cell; is a embryonic cell

Genes expressed here (3):
- egl-18 (Putative transcription factor egl-18): WBPaper00004833
- elt-6 (Transcription factor elt-6): WBPaper00004833
- hcp-3 (Histone H3-like centromeric protein hcp-3): uncertain, WBPaper00005281
